# aortic arch dilation

Organism: Mus musculus
Source: Mouse Genome Informatics, Mammalian Phenotype annotations of single-gene genotypes

the luminal space of the aortic arch is increased in volume or area, usually with an increase of contained fluid

Genes whose perturbation gives this phenotype (3):
- Abcc9 (ATP-binding cassette, sub-family C member 9): Abcc9<em1Nich>/Abcc9<+> PMID:30089727
- Kcnj8 (potassium inwardly-rectifying channel, subfamily J, member 8): Kcnj8<em1Nich>/Kcnj8<+> PMID:30089727
- Thsd4 (thrombospondin, type I, domain containing 4): Thsd4<tm1.2Lysa>/Thsd4<+> PMID:32855533

Identifier: MP:0010575
Synonyms: aorta arch dilation; dilated arch of aorta
Parent terms: is a abnormal aortic arch morphology
